# larval apodeme

Organism: Drosophila melanogaster
Source: Alliance of Genome Resources curated wild-type expression

Apodeme that is part of the late embryo/larva. Apodemes are not a continuous structure, but are split into two halves. In the embryo, this break is visible laterally. In the larva, the dorsal and ventral halves in the thoracic and abdominal segments are staggered, with the dorsal part being posterior to the ventral one.

Genes expressed here (6):
- GEFmeso (Guanine nucleotide exchange factor in mesoderm): (embryonic stage 16, RNA in situ) PMID:16581976
- GNBP3 (Gram-negative bacteria binding protein 3): (embryonic stage 15, RNA in situ) PMID:16254604; (embryonic stage 14, RNA in situ) PMID:16254604; 2 more
- jvl (javelin-like): (embryonic stage 15, RNA in situ) PMID:16254604; (embryonic stage 16, RNA in situ) PMID:16254604; 2 more
- mwh (multiple wing hairs): (embryonic stage 16, RNA in situ) PMID:16254604; (embryonic stage 15, RNA in situ) PMID:16254604; 2 more
- Sdc (Syndecan): (embryonic stage 16, RNA in situ) PMID:16254604; (embryonic stage 14, RNA in situ) PMID:16254604; 2 more
- Tl (Toll): (embryonic stage 13, RNA in situ) PMID:16254604; (embryonic stage 15, RNA in situ) PMID:16254604; 2 more

Further genes annotated to more specific terms (4):
betaTub56D, ds, alien, trol

Identifier: FBbt:00001005
Synonyms: embryonic/larval apodeme
Parent terms: is a apodeme; part of larval integumentary system
Child terms with annotated genes: larval abdominal apodeme (3); larval intersegmental apodeme (3); embryonic/larval intrasegmental apodeme (2)
